Organism: Gallus gallus
Source: miRDB v6.0
Method: targets predicted by MirTarget, scored from 50 to 100; a score above 80 is most likely real

Predicted targets, score 80 to 90 (56):
- TNFSF4 (tumor necrosis factor superfamily member 4)
- POLD3 (DNA polymerase delta 3, accessory subunit)
- RBM15 (RNA binding motif protein 15)
- GPR137C (G protein-coupled receptor 137C)
- WASF1 (WAS protein family member 1)
- EIF2B2 (eukaryotic translation initiation factor 2B subunit beta)
- VWA9 (von Willebrand factor A domain containing 9)
- TRMT9B (tRNA methyltransferase 9B (putative))
- GRAMD1B (GRAM domain containing 1B)
- PTPRT (protein tyrosine phosphatase, receptor type T)
- GRM8 (glutamate metabotropic receptor 8)
- PDIK1L (PDLIM1 interacting kinase 1 like)
- GOLIM4 (golgi integral membrane protein 4)
- SLC30A7 (solute carrier family 30 member 7)
- MAD2L1BP (MAD2L1 binding protein)
- BTG1 (BTG anti-proliferation factor 1)
- CEP41 (centrosomal protein 41)
- TRPM7 (transient receptor potential cation channel subfamily M member 7)
- MAL2 (mal, T-cell differentiation protein 2)
- EPC1 (enhancer of polycomb homolog 1)
- COX7A2 (cytochrome c oxidase subunit 7A2)
- INKA2 (inka box actin regulator 2)
- YOD1 (YOD1 deubiquitinase)
- LRCH1 (leucine rich repeats and calponin homology domain containing 1)
- TRAF3 (TNF receptor associated factor 3)
- CCDC47 (coiled-coil domain containing 47)
- TMEM120B (transmembrane protein 120B)
- TOMM70 (translocase of outer mitochondrial membrane 70)
- NET1 (neuroepithelial cell transforming 1)
- CAMK2D (calcium/calmodulin dependent protein kinase II delta)
- SETD6 (SET domain containing 6)
- ANKRD52 (ankyrin repeat domain 52)
- C18orf32 (C18orf32 homolog)
- BPIFB3 (BPI fold containing family B member 3)
- ZFYVE26 (zinc finger FYVE-type containing 26)
- SHISA1 (shisa like 1)
- KAT7 (lysine acetyltransferase 7)
- CHD9 (chromodomain helicase DNA binding protein 9)
- MAGI2 (membrane associated guanylate kinase, WW and PDZ domain containing 2)
- FAM219A (family with sequence similarity 219 member A)
- KLF6 (Kruppel like factor 6)
- OSBPL2 (oxysterol binding protein like 2)
- HNMT (histamine N-methyltransferase)
- NEK11 (NIMA related kinase 11)
- PTPRM (protein tyrosine phosphatase, receptor type M)
- PATZ1 (POZ/BTB and AT hook containing zinc finger 1)
- CLCN1 (chloride voltage-gated channel 1)
- PON1 (paraoxonase 1)
- CRTC1 (CREB regulated transcription coactivator 1)
- RDH11 (retinol dehydrogenase 11 (all-trans/9-cis/11-cis))
- PDSS1 (prenyl (decaprenyl) diphosphate synthase, subunit 1)
- WDR91 (WD repeat domain 91)
- CLTCL1 (clathrin, heavy chain-like 1)
- BET1L (Bet1 golgi vesicular membrane trafficking protein like)
- MVB12B (multivesicular body subunit 12B)
- NTRK2 (neurotrophic receptor tyrosine kinase 2)

Predicted targets, score 90 to 100 (32):
AXL B3GALT6 BRWD3 C6orf89 CDH20 CLIC4 CREB1 CYR61 DISC1 ELOVL6 EXOSC2 FAM168B FAM49B GALNT12 GATM H3-3B IPO7 KCTD10 LIN7C LRRC1 LRRN1 MSL2 MTMR9 SEPHS1 SLC35E1
SLC6A1 UBE2N WDR37 WDTC1 WWC2 ZCCHC14 ZFYVE9

Transcript models since retired from RefSeq, score 80 or more (51):
XM_015278701, XM_015275131, XM_415120, XM_015286659, XM_015293332, XM_015286660, XM_015299507, XM_004946993, XM_015292379, XM_015294509, XM_004938330, XM_015296783, XM_015296786, XM_004940041, XM_015294508, XM_015296784, XM_004940040, XM_004941419, XM_015274891, XM_015275742, XM_004946990, XM_015289832, XM_417344, XM_015275747, XM_015289372,
XM_004937516, XM_015288813, XM_015275741, XM_015275740, XM_414166, XM_015283984, XM_015284830, XM_015275744, XM_015292118, XM_015275746, XM_004948610, XM_414946, XM_015279789, XM_004946986, XM_004945358, XM_015294037, XM_015294716, XM_015296785, XM_015278566, XM_015293641, XM_414763, XM_015296788, XM_015287388, XM_015275975, XM_015292386,
XM_015289373

microRNA: gga-miR-22-3p
